Organism: Xenopus tropicalis
Source: Gene Ontology annotations
Aspect: molecular function
Evidence codes: IBA biological aspect of ancestor; IEA electronic annotation

Genes annotated directly: enables, IEA; IBA (4):
- aftph (aftiphilin)
- ap2b1 (adaptor related protein complex 2 subunit beta 1)
- tom1 (target of myb1 membrane trafficking protein)
- tom1l2 (target of myb1 like 2 membrane trafficking protein)

Genes annotated directly: enables, IEA (7):
- ap1b1 (adaptor related protein complex 1 subunit beta 1)
- ap4b1 (adaptor related protein complex 4 subunit beta 1)
- hip1 (huntingtin interacting protein 1)
- hip1r (huntingtin interacting protein 1 related)
- picalm
- picalml
- snap91 (synaptosome associated protein 91kDa)

Genes annotated directly: enables, IBA (6):
clint1, epn3, epn2, gak, dnajc6, tom1l1

Further genes annotated to more specific terms (7):
- cltc
- gpr107 (G protein-coupled receptor 107)
- nsg2 (neuronal vesicle trafficking associated 2)
- cltcl1
- clta
- cltb
- nsg1 (neuronal vesicle trafficking associated 1)

GO term: clathrin binding
Binding to a clathrin heavy or light chain, the main components of the coat of coated vesicles and coated pits, and which also occurs in synaptic vesicles.
Identifier: GO:0030276
Parent terms: is a protein binding
Child terms with annotated genes: clathrin heavy chain binding (6); clathrin light chain binding (6)
